limb ischemia
Rattus norvegicus, Rat Genome Database disease ontology annotations

An ischemia that is characterized by low blood supply to tissues in the limb due to interruption in the arterial blood supply.

Identifier: DOID:0050852
Parent terms: is a ischemia
Evidence codes: IDA direct assay; IEP expression pattern; IMP mutant phenotype; ISO sequence orthology

Genes annotated directly (23):
- Itgam (integrin subunit alpha M): ISO PMID:20816321
- Epo (erythropoietin): treatment, ISO PMID:23294128
- Etv2 (ETS variant transcription factor 2): ameliorates, ISO PMID:28424975; ISO PMID:28466428; ISO PMID:32075417 | exacerbates, ISO PMID:26586661; ISO PMID:28424975
- Grk2 (G protein-coupled receptor kinase 2): treatment, IMP PMID:26604244
- Csf3 (colony stimulating factor 3): treatment, ISO PMID:16224058; ISO PMID:23294128
- Hgf (hepatocyte growth factor): treatment, ISO PMID:15238569
- Aldh1a2 (aldehyde dehydrogenase 1 family, member A2): ISO PMID:26315408
- Ppbp (pro-platelet basic protein): ISO PMID:30638058
- Agtr1a (angiotensin II receptor, type 1a): ISO PMID:11877468
- Dll4 (delta like canonical Notch ligand 4): ameliorates, ISO PMID:22252294; ISO PMID:35301145 | exacerbates, ISO PMID:20508179
- Mir126a (microRNA 126a): ameliorates, ISO PMID:29242072; ISO PMID:35151721
- Fgfr1 (Fibroblast growth factor receptor 1): treatment, IEP PMID:25388665
- Vegfa (vascular endothelial growth factor A): treatment, IDA PMID:23562340
- Cs (citrate synthase): IDA PMID:571116
- Mir210 (microRNA 210): severity, ISO PMID:31878120
- Hif1a (hypoxia inducible factor 1 subunit alpha): IEP PMID:17522350
- Hmox1 (heme oxygenase 1): IDA PMID:12593860
- Itgav (integrin subunit alpha V): ISO PMID:15750161
- Pecam1 (platelet and endothelial cell adhesion molecule 1): ISO PMID:21940947; ISO PMID:22369073
- Ptgis (prostaglandin I2 synthase): treatment, IMP PMID:19344900; ISO PMID:12586736; ISO PMID:14568901
- Ptpn1 (protein tyrosine phosphatase, non-receptor type 1): ISO PMID:18451337
- Csf2 (colony stimulating factor 2): ISO PMID:16648859
- Nos3 (nitric oxide synthase 3): ISO PMID:12171788 | treatment, IDA PMID:19080171; IEP PMID:28979692
